hydrolase activity, hydrolyzing N-glycosyl compounds
Xenopus tropicalis, Gene Ontology annotations

Catalysis of the hydrolysis of any N-glycosyl bond.

Identifier: GO:0016799
Parent terms: is a hydrolase activity, acting on glycosyl bonds
Child terms with annotated genes: ADP-ribosylarginine-[protein] hydrolase activity (2); NAD+ nucleosidase activity (1); DNA N-glycosylase activity (11); NAD+ nucleosidase activity, cyclic ADP-ribose generating (3); ADP-ribosylserine-[protein] hydrolase activity (1); ADP-ribosylglutamate-[protein] hydrolase activity (2)
Aspect: molecular function
Evidence codes: IEA electronic annotation

Genes annotated directly: enables, IEA (6):
neil2, neil3, ung, XB5727514, XB5740036, XB5872372

Further genes annotated to more specific terms (16):
- macrod2 (MACRO domain containing 2)
- ogg1 (8-oxoguanine DNA glycosylase)
- nthl1 (nth-like DNA glycosylase 1)
- mpg (N-methylpurine DNA glycosylase)
- smug1 (single-strand-selective monofunctional uracil-DNA glycosylase 1)
- mutyh (mutY DNA glycosylase)
- macrod1 (MACRO domain containing 1)
- neil1 (nei-like DNA glycosylase 1)
- cd38 (CD38 molecule)
- bst1 (bone marrow stromal cell antigen 1)
- adprh (ADP-ribosylarginine hydrolase)
- sarm1 (sterile alpha and TIR motif containing 1)
- tdg (thymine DNA glycosylase)
- adprs (ADP-ribosylserine hydrolase)
- mbd4 (methyl-CpG binding domain 4, DNA glycosylase)
- LOC493544 (adprh protein)
